Relations of Homo sapiens SLC22A7 in curated interaction databases, through Pathway Commons

SLC22A7 interacts with HAP1 (HPRD) [PMID 16169070]; HNF4A (BIND) [PMID 14988562]; RAPGEF4 (IntAct) [PMID 25416956].